GO term: UFM1-modified protein reader activity
Species: Bos taurus
Database: Gene Ontology annotations
Description: A molecular adaptor recognizes and binds a target protein containing a UFM1 modification and brings the target protein into contact with another protein to allow those proteins to function in a coordinated way.
Identifier: GO:0141185
Synonyms: UFM1 modified protein reader activity; UFM1-dependent protein binding
Parent terms: is a ubiquitin-like protein reader activity
Aspect: molecular function
Evidence codes: IBA biological aspect of ancestor; IEA electronic annotation; ISS sequence or structural similarity

Genes annotated directly (3):
- DDRGK1 (DDRGK domain containing 1): enables, IEA; ISS
- SAYSD1 (SAYSVFN motif domain containing 1): enables, ISS; IBA; IEA
- STK38 (serine/threonine kinase 38): enables, ISS
